Structure: dorsal root ganglion (part 7 of 8)
Species: Mus musculus
Database: Alliance of Genome Resources curated wild-type expression
Identifier: EMAPA:16668
Parent terms: is a spinal ganglion
Child terms with annotated genes: tail dorsal root ganglion (70); cervical dorsal root ganglion (7); thoracic dorsal root ganglion (14); lumbar dorsal root ganglion (42); sacral dorsal root ganglion (1)
Aspect: anatomical structure

Genes expressed here, continued:
- Rfc1: (TS21, RT-PCR) PMID:21425081
- Rfx1 (regulatory factor X, 1 (influences HLA class II expression)): (TS21, RNA in situ) PMID:15618518; (TS27, RNA in situ) PMID:15618518
- Rfx5: (TS23, RNA in situ) PMID:21267068
- Rfx7: (TS22, RNA in situ) PMID:14681479
- Rgcc: (TS23, RNA in situ) PMID:21267068
- Rgl2: (TS23, RNA in situ) PMID:21267068
- Rgmb: (TS20, RNA in situ) PMID:14985445; (TS20, RNA in situ) PMID:14749425; 7 more
- Rgs10: (TS21, RNA in situ) PMID:15253936
- Rgs11: (TS23, RNA in situ) PMID:21267068
- Rgs12: (TS22, immunohistochemistry) PMID:16145674; (TS19, immunohistochemistry) PMID:16145674
- Rgs3: (TS20, RNA in situ) PMID:19243017
- Rgs4: (TS22, RNA in situ) PMID:14627646; (TS16, RNA in situ) PMID:14627646; 4 more
- Rgs7: (TS23, RNA in situ) PMID:21267068
- Rhebl1: (TS23, RNA in situ) PMID:21267068
- Rhoa: (TS17, RNA in situ) PMID:22661927; (TS21, RNA in situ) PMID:22661927; 2 more
- Rhob: (TS20, RNA in situ) PMID:10906464; (TS17, RNA in situ) PMID:10906464; 2 more
- Rhobtb2: (TS26, RNA in situ) PMID:15567721; (TS21, RNA in situ) PMID:15567721
- Rhoh: (TS23, RNA in situ) PMID:21267068
- Rhou: (TS23, RNA in situ) PMID:11459829
- Rian: (TS23, RNA in situ) PMID:21305344; (TS23, RNA in situ) PMID:21855964
- Ric8a: (TS17, RNA in situ) PMID:12971991; (TS17, knock-in reporter) PMID:12971991; 2 more
- Rimkla: (TS23, RNA in situ) PMID:21267068
- Rimklb: (TS23, RNA in situ) PMID:21267068
- Rimoc1: (TS23, RNA in situ) PMID:21267068
- Ring1: (TS21, RNA in situ) PMID:15618518
- Riok3: (TS23, RNA in situ) PMID:21267068
- Ripk4 (receptor-interacting serine-threonine kinase 4): (TS17, RNA in situ) PMID:12466854
- Ripply3: (TS17, RNA in situ) PMID:12466854; (TS22, RNA in situ) PMID:12466854
- Rlig1: (TS23, RNA in situ) PMID:21267068
- Rnasek (ribonuclease, RNase K): (TS23, RNA in situ) PMID:21267068
- Rnf11: (TS21, RNA in situ) PMID:15618518; (TS22, RNA in situ) PMID:14681479
- Rnf111: (TS21, RNA in situ) PMID:15618518
- Rnf113a1: (TS21, RNA in situ) PMID:15618518
- Rnf14: (TS21, RNA in situ) PMID:15618518; (TS23, RNA in situ) PMID:21267068
- Rnf149: (TS22, RNA in situ) PMID:14681479
- Rnf150: (TS23, RNA in situ) PMID:21267068
- Rnf180: (TS23, RNA in situ) PMID:21267068
- Rnf187: (TS27, RNA in situ) PMID:15618518
- Rnf19a: (TS27, RNA in situ) PMID:15618518
- Rnf208 (ring finger protein 208): (TS23, RNA in situ) PMID:21267068
- Rnf220: (TS27, RNA in situ) PMID:15618518
- Rnf34: (TS21, RNA in situ) PMID:15618518
- Rnf38: (TS23, RNA in situ) PMID:21267068
- Rnf4: (TS27, RNA in situ) PMID:15618518
- Rnf41: (TS21, RNA in situ) PMID:15618518
- Rnf44: (TS21, RNA in situ) PMID:15618518
- Rnf5: (TS17, RNA in situ) PMID:20059953; (TS19, RNA in situ) PMID:20059953
- Rnmt: (TS23, RNA in situ) PMID:21267068
- Rnpc3: (TS23, RNA in situ) PMID:21267068
- Robo1 (roundabout guidance receptor 1): (TS17, RNA in situ) PMID:17826360
- Robo2: (TS21, RNA in situ) PMID:12210140; (TS19, RNA in situ) PMID:14678835; 2 more
- Rogdi: (TS23, RNA in situ) PMID:21267068
- Ror2: (TS22, RNA in situ) PMID:19785987
- Rorc: (TS21, RNA in situ) PMID:15618518
- Rpgr: (TS23, RNA in situ) PMID:21267068
- Rpp14: (TS22, RNA in situ) PMID:14681479
- Rpp25: (TS22, RNA in situ) PMID:14681479
- Rprd1a: (TS23, RNA in situ) PMID:21267068
- Rprm (reprimo, TP53 dependent G2 arrest mediator candidate): (TS23, RNA in situ) PMID:21267068
- Rps5: (TS17, RNA in situ) PMID:12466854
- Rps6ka2: (TS23, RNA in situ) PMID:21267068; (TS22, RNA in situ) PMID:14681479
- Rps6ka3: (TS21, RNA in situ) PMID:12711546; (TS25, RNA in situ) PMID:12711546
- Rps6ka6: (TS21, RNA in situ) PMID:12711546
- Rps6kl1: (TS23, RNA in situ) PMID:21267068
- Rrm2b (ribonucleotide reductase M2 B (TP53 inducible)): (TS22, RNA in situ) PMID:14681479
- Rrp1: (TS17, RNA in situ) PMID:12466854
- Rrp1b: (TS17, RNA in situ) PMID:12466854
- Rsf1: (TS21, RNA in situ) PMID:15618518; (TS27, RNA in situ) PMID:15618518
- Rsph1 (radial spoke head 1 homolog (Chlamydomonas)): (TS22, RNA in situ) PMID:14681479
- Rspo4: (TS25, RNA in situ) PMID:17035101; (TS23, RNA in situ) PMID:17035101; 1 more
- Rtca: (TS28, RT-PCR) PMID:25961792; (TS26, RT-PCR) PMID:25961792
- Rtl1: (TS20, immunohistochemistry) PMID:33484574; (TS22, RNA in situ) PMID:15716091
- Rtl6: (TS23, RNA in situ) PMID:21267068
- Rtl8a: (TS23, RNA in situ) PMID:21267068
- Rtl8b: (TS23, RNA in situ) PMID:21267068
- Rtl8c: (TS23, RNA in situ) PMID:21267068
- Rtn1: (TS27, RNA in situ) PMID:14664809; (TS23, RNA in situ) PMID:21267068
- Rtn2: (TS27, RNA in situ) PMID:15618518; (TS27, RNA in situ) PMID:14664809; 1 more
- Rtn3: (TS21, RNA in situ) PMID:15618518; (TS27, RNA in situ) PMID:15618518; 2 more
- Rtn4 (reticulon 4): (TS19, immunohistochemistry) PMID:20573699; (TS17, RNA in situ) PMID:20573699; 8 more
- Rtn4r: (TS23, RT-PCR) PMID:20573699; (TS23, western) PMID:20573699; 5 more
- Rtn4rl1: (TS28, RNA in situ) PMID:14664809; (TS21, RNA in situ) PMID:14664809; 1 more
- Rtn4rl2: (TS27, RNA in situ) PMID:14664809; (TS21, RNA in situ) PMID:14664809; 2 more
- Rufy3: (TS23, RNA in situ) PMID:15939374; (TS20, immunohistochemistry) PMID:31221560
- Runx1: (TS24, RNA in situ) PMID:15514019; (TS27, RNA in situ) PMID:15618518; 13 more
- Runx1t1: (TS19, RNA in situ) PMID:20059953; (TS22, RNA in situ) PMID:14681479; 3 more
- Runx2: (TS22, RNA in situ) PMID:14681479; (TS20, RNA in situ) PMID:19243017
- Runx3: (TS21, RNA in situ) PMID:15618518; (TS19, RNA in situ) PMID:11969258; 5 more
- Rusc1: (TS23, RNA in situ) PMID:21267068
- Rwdd2b: (TS22, RNA in situ) PMID:12466854; (TS17, RNA in situ) PMID:12466854
- Rxfp3: (TS26, RNA in situ) PMID:15351514; (TS20, RNA in situ) PMID:15351514
- Rxrg: (TS22, RNA in situ) PMID:9682978; (TS22, RNA in situ) PMID:14681479
- Ryk: (TS22, RNA in situ) PMID:14681479
- S100a10: (TS23, RNA in situ) PMID:21267068; (TS22, RNA in situ) PMID:14681479
- S100b: (TS22, RNA in situ) PMID:12466854; (TS22, RNA in situ) PMID:14681479
- Sacs: (TS23, RNA in situ) PMID:21267068
- Samd10: (TS23, RNA in situ) PMID:21267068
- Samd14: (TS23, RNA in situ) PMID:21267068; (TS24, RNA in situ) PMID:15226823
- Samd7: (TS23, RNA in situ) PMID:21267068
- Samsn1: (TS17, RNA in situ) PMID:12466854
- Sanbr: (TS23, RNA in situ) PMID:21267068
- Sap18: (TS21, RNA in situ) PMID:15618518; (TS27, RNA in situ) PMID:15618518
- Sapcd2: (TS20, RNA in situ) PMID:15567712
- Saraf: (TS23, RNA in situ) PMID:21267068
- Sarm1: (TS23, RNA in situ) PMID:21267068
- Sars1: (TS23, RNA in situ) PMID:21267068
- Sars2: (TS22, RNA in situ) PMID:14681479
- Sart1: (TS23, RNA in situ) PMID:21267068
- Sat1: (TS22, RNA in situ) PMID:14681479
- Satb1: (TS23, RNA in situ) PMID:21267068; (TS22, RNA in situ) PMID:14681479
- Sbf1: (TS23, RNA in situ) PMID:21267068
- Sbk1: (TS22, RNA in situ) PMID:14681479
- Sc5d: (TS23, RNA in situ) PMID:21267068
- Scaf4 (SR-related CTD-associated factor 4): (TS17, RNA in situ) PMID:12466854; (TS22, RNA in situ) PMID:12466854; 1 more
- Scarf1 (scavenger receptor class F, member 1): (TS26, western) PMID:15247299; (TS28, western) PMID:15247299
- Scd2: (TS22, RNA in situ) PMID:14681479
- Scd3: (TS23, RNA in situ) PMID:21267068
- Scg2: (TS22, RNA in situ) PMID:14681479
- Scg3: (TS23, RNA in situ) PMID:21267068
- Scg5: (TS26, RNA in situ) PMID:7824189; (TS23, RNA in situ) PMID:21267068
- Schip1 (schwannomin interacting protein 1): (TS23, RNA in situ) PMID:21267068
- Scly: (TS22, RNA in situ) PMID:14681479
- Scmh1 (Scm polycomb group homolog 1): (TS21, RNA in situ) PMID:10653359
- Scml4: (TS20, RT-PCR) PMID:27720483; (TS25, RT-PCR) PMID:27720483
- Scn10a: (TS23, RNA in situ) PMID:21267068; (TS28, RNA in situ) PMID:25369838; 1 more
- Scn11a (sodium channel, voltage-gated, type XI, alpha): (TS23, RNA in situ) PMID:21267068; (TS28, RT-PCR) PMID:10623609; 2 more
- Scn2b: (TS23, RNA in situ) PMID:21267068
- Scn3b: (TS23, RNA in situ) PMID:21267068
- Scn8a: (TS23, RNA in situ) PMID:21267068
- Scn9a: (TS28, RNA in situ) PMID:25369838
- Scoc: (TS23, RNA in situ) PMID:21267068
- Scrib: (TS17, RNA in situ) PMID:12499390; (TS23, RNA in situ) PMID:12499390
- Scrn1: (TS23, RNA in situ) PMID:21267068
- Scrt1: (TS19, RNA in situ) PMID:11274425
- Scrt2: (TS23, RNA in situ) PMID:21267068
- Sdha: (TS22, RNA in situ) PMID:14681479; (TS22, RNA in situ) PMID:17626619
- Sdhb: (TS22, RNA in situ) PMID:14681479; (TS22, RNA in situ) PMID:17626619
- Sdhc: (TS22, RNA in situ) PMID:14681479; (TS22, RNA in situ) PMID:17626619
- Sdhd: (TS22, RNA in situ) PMID:17626619; (TS22, RNA in situ) PMID:14681479
- Sdk1 (sidekick cell adhesion molecule 1): (TS23, RNA in situ) PMID:21267068
- Sec11a: (TS23, RNA in situ) PMID:21267068
- Sec11c (SEC11 homolog C, signal peptidase complex subunit): (TS22, RNA in situ) PMID:14681479
- Sec16b: (TS23, RNA in situ) PMID:21267068
- Sel1l (sel-1 suppressor of lin-12-like (C. elegans)): (TS19, RNA in situ) PMID:9858735
- Sel1l3: (TS23, RNA in situ) PMID:21267068
- Selenon: (TS17, RNA in situ) PMID:19698141
- Selenow: (TS23, RNA in situ) PMID:21267068
- Sem1: (TS22, RNA in situ) PMID:14681479
- Sema3b: (TS23, RNA in situ) PMID:7748561
- Sema3c: (TS22, RNA in situ) PMID:14681479
- Sema3f: (TS22, RNA in situ) PMID:9875739; (TS24, RNA in situ) PMID:9875739; 1 more
- Sema4b: (TS23, RNA in situ) PMID:8812066; (TS23, RNA in situ) PMID:7748561; 2 more
- Sema4c: (TS27, RNA in situ) PMID:7656991
- Sema4d: (TS22, RNA in situ) PMID:8969198
- Sema4g: (TS23, RNA in situ) PMID:21267068; (TS22, RNA in situ) PMID:10495281
- Sema5a: (TS22, RNA in situ) PMID:14681479
- Sema6a: (TS27, RNA in situ) PMID:9204478; (TS21, RNA in situ) PMID:20606624; 4 more
- Sema6b: (TS21, RNA in situ) PMID:20606624
- Sema6d: (TS20, RNA in situ) PMID:19243017; (TS23, RNA in situ) PMID:21267068
- Sema7a: (TS22, RNA in situ) PMID:14681479
- Senp5: (TS23, RNA in situ) PMID:21267068
- Septin3: (TS23, RNA in situ) PMID:21267068; (TS21, RNA in situ) PMID:10446280; 4 more
- Septin5: (TS23, RNA in situ) PMID:10940632; (TS22, RNA in situ) PMID:14681479; 3 more
- Septin7: (TS22, RNA in situ) PMID:14681479
- Septin9: (TS15, RNA in situ) PMID:12039034
- Serinc1: (TS23, RNA in situ) PMID:21267068
- Serinc3: (TS23, RNA in situ) PMID:21267068
- Serpina10: (TS23, RNA in situ) PMID:21267068
- Serpina3k: (TS23, RNA in situ) PMID:21267068
- Serpina3m: (TS23, RNA in situ) PMID:21267068
- Serpina3n: (TS23, RNA in situ) PMID:21267068
- Serpinb6a: (TS23, RNA in situ) PMID:21267068
- Serpine2 (serine (or cysteine) peptidase inhibitor, clade E, member 2): (TS23, RNA in situ) PMID:21267068; (TS21, RNA in situ) PMID:8306878
- Serpinf1: (TS22, RNA in situ) PMID:14681479
- Sertad2: (TS21, RNA in situ) PMID:15618518
- Sertad4b: (TS22, RNA in situ) PMID:14681479
- Sestd1: (TS23, RNA in situ) PMID:21267068
- Set: (TS26, RNA in situ) PMID:10847589
- Setd1a: (TS22, RNA in situ) PMID:14681479
- Setd4: (TS22, RNA in situ) PMID:12466854; (TS17, RNA in situ) PMID:12466854
- Setd5: (TS22, RNA in situ) PMID:14681479
- Setmar: (TS22, RNA in situ) PMID:14681479
- Sez6l2: (TS23, RNA in situ) PMID:21267068
- Sfn (stratifin): (TS22, RNA in situ) PMID:14681479
- Sfrp4: (TS22, RNA in situ) PMID:14681479
- Sfrp5 (secreted frizzled-related sequence protein 5): (TS22, RNA in situ) PMID:14681479
- Sgcb: (TS23, RNA in situ) PMID:21267068
- Sgk3: (TS22, RNA in situ) PMID:14681479
- Sgpl1: (TS23, immunohistochemistry) PMID:23041657
- Sgsm3: (TS23, RNA in situ) PMID:21267068
- Sgtb: (TS23, RNA in situ) PMID:21267068
- Sh3bgr: (TS22, RNA in situ) PMID:14681479
- Sh3bgrl3: (TS23, RNA in situ) PMID:21267068
- Sh3glb2: (TS23, RNA in situ) PMID:21267068
- Sh3rf2: (TS23, RNA in situ) PMID:21267068
- Shc2: (TS23, RNA in situ) PMID:21267068; (TS26, western) PMID:11163269; 2 more
- Shc3: (TS28, knock-in reporter) PMID:11163269
- Shc4: (TS17, RNA in situ) PMID:22948967; (TS20, RNA in situ) PMID:22948967; 6 more
- Shf: (TS23, RNA in situ) PMID:21267068
- Shh: (TS22, RNA in situ) PMID:14681479; (TS22, RNA in situ) PMID:21278629
- Shisa4: (TS22, RNA in situ) PMID:17481602
- Shisa7: (TS23, RNA in situ) PMID:21267068
- Shisal1: (TS23, RNA in situ) PMID:21267068
- Shoc2: (TS23, RNA in situ) PMID:21267068
- Shox2: (TS23, RNA in situ) PMID:22103411; (TS21, RNA in situ) PMID:15618518; 16 more
- Shtn1: (TS23, RNA in situ) PMID:21267068
- Siah1b: (TS22, RNA in situ) PMID:14681479
- Sik1: (TS17, RNA in situ) PMID:12466854; (TS22, RNA in situ) PMID:14681479
- Sike1: (TS23, RNA in situ) PMID:21267068
- Sin3a: (TS19, RNA in situ) PMID:10734093
- Sin3b: (TS27, RNA in situ) PMID:15618518; (TS21, RNA in situ) PMID:15618518
- Sirt1: (TS20, immunohistochemistry) PMID:14706864; (TS19, immunohistochemistry) PMID:21054562; 3 more
- Six1: (TS15, RNA in situ) PMID:20059953; (TS17, immunohistochemistry) PMID:23643939; 8 more
- Six2: (TS23, RNA in situ) PMID:21267068; (TS27, RNA in situ) PMID:15618518; 1 more
- Six3: (TS23, RNA in situ) PMID:21267068; (TS27, RNA in situ) PMID:15618518; 1 more
- Six4: (TS21, RNA in situ) PMID:15618518
- Six6: (TS21, RNA in situ) PMID:15618518
- Skil: (TS17, RNA in situ) PMID:8834472
- Skor1: (TS23, RNA in situ) PMID:21267068
- Skor2: (TS21, RNA in situ) PMID:16200078; (TS18, RNA in situ) PMID:16200078
- Skp1: (TS27, RNA in situ) PMID:15618518; (TS21, RNA in situ) PMID:15618518
- Slc12a2: (TS23, RNA in situ) PMID:11287208; (TS26, RNA in situ) PMID:11287208; 3 more
- Slc12a9: (TS22, RNA in situ) PMID:14681479
- Slc13a2: (TS22, RNA in situ) PMID:14681479; (TS23, RNA in situ) PMID:21267068
- Slc15a2: (TS22, RNA in situ) PMID:14681479
- Slc16a1: (TS28, immunohistochemistry) PMID:25762662
- Slc16a2: (TS23, RNA in situ) PMID:21267068
- Slc16a7: (TS23, RNA in situ) PMID:21267068; (TS22, RNA in situ) PMID:14681479
- Slc17a5: (TS19, immunohistochemistry) PMID:16023578; (TS28, immunohistochemistry) PMID:16023578; 1 more
- Slc17a6 (solute carrier family 17 (sodium-dependent inorganic phosphate cotransporter), member 6): (TS23, RNA in situ) PMID:21267068
- Slc18b1: (TS20, RNA in situ) PMID:19243017
- Slc19a1: (TS17, RNA in situ) PMID:12466854; (TS22, RNA in situ) PMID:12466854; 1 more
- Slc1a4: (TS23, RNA in situ) PMID:21267068
- Slc20a1: (TS22, RNA in situ) PMID:14681479; (TS23, RNA in situ) PMID:21267068
- Slc22a12: (TS23, RNA in situ) PMID:21267068
- Slc22a13: (TS23, RNA in situ) PMID:21267068; (TS22, RNA in situ) PMID:14681479
- Slc22a15: (TS22, RNA in situ) PMID:14681479
- Slc22a17: (TS22, RNA in situ) PMID:14681479
- Slc22a4: (TS23, RNA in situ) PMID:21267068
- Slc24a3: (TS23, RNA in situ) PMID:21267068
- Slc25a14: (TS23, RNA in situ) PMID:21267068
- Slc25a22 (solute carrier family 25 (mitochondrial carrier, glutamate), member 22): (TS23, RNA in situ) PMID:21267068; (TS22, RNA in situ) PMID:14681479
- Slc25a27: (TS23, RNA in situ) PMID:21267068
- Slc25a3 (solute carrier family 25 (mitochondrial carrier, phosphate carrier), member 3): (TS22, RNA in situ) PMID:14681479
- Slc25a30: (TS23, RNA in situ) PMID:21267068
- Slc25a38: (TS23, RNA in situ) PMID:21267068
- Slc25a39 (solute carrier family 25, member 39): (TS23, RNA in situ) PMID:21267068
- Slc25a46: (TS22, RNA in situ) PMID:14681479
- Slc26a9: (TS23, RNA in situ) PMID:21267068
- Slc27a1: (TS22, RNA in situ) PMID:14681479; (TS23, RNA in situ) PMID:21267068
- Slc27a3: (TS22, RNA in situ) PMID:14681479
- Slc27a4: (TS22, RNA in situ) PMID:14681479
- Slc2a10: (TS23, RNA in situ) PMID:21267068
- Slc2a12: (TS23, RNA in situ) PMID:21267068; (TS22, RNA in situ) PMID:14681479
- Slc30a7: (TS27, RNA in situ) PMID:15618518; (TS21, RNA in situ) PMID:15618518
- Slc32a1: (TS22, RNA in situ) PMID:14681479
- Slc35e1: (TS23, RNA in situ) PMID:21267068
- Slc35e4: (TS22, RNA in situ) PMID:14681479; (TS23, RNA in situ) PMID:21267068
- Slc35f1: (TS23, RNA in situ) PMID:21267068
- Slc35f2: (TS22, RNA in situ) PMID:14681479
- Slc36a1: (TS23, RNA in situ) PMID:21267068
- Slc38a1: (TS23, RNA in situ) PMID:21267068
- Slc38a10: (TS23, RNA in situ) PMID:21267068; (TS22, RNA in situ) PMID:14681479
- Slc39a1: (TS22, RNA in situ) PMID:14681479
- Slc39a3: (TS23, RNA in situ) PMID:21267068; (TS22, RNA in situ) PMID:14681479
- Slc39a4: (TS22, RNA in situ) PMID:14681479
- Slc41a3: (TS22, RNA in situ) PMID:14681479
- Slc43a2: (TS23, RNA in situ) PMID:21267068
- Slc45a3: (TS23, RNA in situ) PMID:21267068; (TS22, RNA in situ) PMID:14681479
- Slc4a3: (TS23, RNA in situ) PMID:21267068
- Slc4a8: (TS22, RNA in situ) PMID:14681479; (TS23, RNA in situ) PMID:21267068
- Slc5a3: (TS22, RNA in situ) PMID:14681479; (TS17, RNA in situ) PMID:12466854
- Slc66a2: (TS23, RNA in situ) PMID:21267068
- Slc67a1 (solute carrier family 67 member 1): (TS23, RNA in situ) PMID:21267068; (TS22, RNA in situ) PMID:14681479
- Slc6a1: (TS22, RNA in situ) PMID:14681479
- Slc6a15: (TS23, RNA in situ) PMID:21267068
- Slc6a17: (TS22, RNA in situ) PMID:14681479
- Slc6a8 (solute carrier family 6 (neurotransmitter transporter, creatine), member 8): (TS22, RNA in situ) PMID:14681479
- Slc7a4: (TS23, RNA in situ) PMID:21267068
- Slc7a8: (TS28, knock-in reporter)
- Slc8a1: (TS22, RNA in situ) PMID:14681479; (TS23, RNA in situ) PMID:21267068; 1 more
- Slc9a1: (TS22, RNA in situ) PMID:14681479
- Slc9a6: (TS23, RNA in situ) PMID:21267068
- Slc9a8: (TS22, RNA in situ) PMID:14681479
- Slc9a9: (TS23, RNA in situ) PMID:21267068; (TS20, RNA in situ) PMID:14569117; 1 more
- Slco2a1: (TS22, RNA in situ) PMID:14681479
- Slco3a1: (TS23, RNA in situ) PMID:21267068
- Slco5a1: (TS23, RNA in situ) PMID:21267068
- Slit1: (TS21, RNA in situ) PMID:10433822
- Slit2: (TS22, RNA in situ) PMID:14681479
- Slitrk1: (TS26, RNA in situ) PMID:19924824; (TS23, RNA in situ) PMID:21267068
- Slitrk2: (TS26, RNA in situ) PMID:19924824; (TS19, RNA in situ) PMID:14550773; 2 more
- Slitrk3 (SLIT and NTRK-like family, member 3): (TS26, RNA in situ) PMID:19924824; (TS23, RNA in situ) PMID:21267068
- Slitrk4: (TS26, RNA in situ) PMID:19924824
- Slitrk5: (TS26, RNA in situ) PMID:19924824
- Slk: (TS22, immunohistochemistry) PMID:12480135; (TS20, knock-in reporter) PMID:24868594; 1 more
- Slx9 (SLX9 ribosome biogenesis factor): (TS17, RNA in situ) PMID:12466854; (TS22, RNA in situ) PMID:12466854
- Smad1: (TS17, RNA in situ) PMID:20059953; (TS22, RNA in situ) PMID:14681479; 8 more
- Smad2: (TS20, immunohistochemistry) PMID:12799085; (TS21, RNA in situ) PMID:9566949; 4 more
- Smad4: (TS27, RNA in situ) PMID:15618518; (TS23, RNA in situ) PMID:21267068
- Smad5: (TS19, immunohistochemistry) PMID:20043899
- Smad9: (TS19, immunohistochemistry) PMID:20043899
- Smap2 (small ArfGAP 2): (TS23, RNA in situ) PMID:21267068
- Smarca4: (TS21, RNA in situ) PMID:15618518; (TS21, RNA in situ) PMID:7904967; 3 more
- Smarca5: (TS21, RNA in situ) PMID:15618518
- Smarcb1: (TS21, RNA in situ) PMID:15618518
- Smarcc1 (SWI/SNF related BAF chromatin remodeling complex subunit C1): (TS21, RNA in situ) PMID:15618518
- Smarcd1 (SWI/SNF related BAF chromatin remodeling complex subunit D1): (TS21, RNA in situ) PMID:15618518; (TS27, RNA in situ) PMID:15618518
- Smarce1: (TS21, RNA in situ) PMID:15618518; (TS27, RNA in situ) PMID:15618518
- Smc1a: (TS22, RNA in situ) PMID:14681479
- Smc3: (TS23, RNA in situ) PMID:21267068
- Smdt1: (TS23, RNA in situ) PMID:21267068
- Smim11: (TS17, RNA in situ) PMID:12466854; (TS22, RNA in situ) PMID:12466854; 1 more
- Smim14: (TS23, RNA in situ) PMID:21267068
- Smim48: (TS23, RNA in situ) PMID:21267068
- Smn1: (TS15, RNA in situ) PMID:19642194; (TS15, immunohistochemistry) PMID:19642194; 4 more
- Smpd1: (TS22, RNA in situ) PMID:14681479
- Smpd3: (TS23, RNA in situ) PMID:21267068; (TS22, RNA in situ) PMID:14681479
- Sms: (TS23, RNA in situ) PMID:21267068
- Smyd2: (TS23, RNA in situ) PMID:21267068
- Snai1: (TS27, RNA in situ) PMID:15618518
- Snai2: (TS27, RNA in situ) PMID:15618518
- Snap25: (TS23, RNA in situ) PMID:21267068
- Snap29: (TS23, RNA in situ) PMID:21267068
- Snapc3: (TS23, RNA in situ) PMID:21267068
- Snca: (TS24, immunohistochemistry) PMID:19885730; (TS26, immunohistochemistry) PMID:19885730; 4 more
- Sncg: (TS27, immunohistochemistry) PMID:14585981; (TS28, RNA in situ) PMID:9801372; 4 more
- Snhg11: (TS23, RNA in situ) PMID:21267068
- Snhg8: (TS22, RNA in situ) PMID:14681479
- Snrpa1: (TS23, RNA in situ) PMID:21267068
- Snrpn (small nuclear ribonucleoprotein N): (TS23, RNA in situ) PMID:21267068
- Snurf: (TS23, RNA in situ) PMID:21267068
- Snw1: (TS22, RNA in situ) PMID:14681479
- Snx18: (TS19, RNA in situ) PMID:21339182; (TS23, RNA in situ) PMID:21267068
- Socs1: (TS28, northern) PMID:10867663; (TS22, RNA in situ) PMID:10867663
- Socs2: (TS22, RNA in situ) PMID:10867663; (TS28, northern) PMID:10867663
- Socs3: (TS28, northern) PMID:10867663; (TS22, RNA in situ) PMID:10867663
- Socs4 (suppressor of cytokine signaling 4): (TS23, RNA in situ) PMID:21267068
- Sod1: (TS17, RNA in situ) PMID:12466854; (TS22, RNA in situ) PMID:14681479; 1 more
- Sod2: (TS23, RNA in situ) PMID:21267068; (TS22, RNA in situ) PMID:14681479
- Son: (TS22, RNA in situ) PMID:12466854; (TS22, RNA in situ) PMID:14681479; 1 more
- Sorbs1: (TS23, RNA in situ) PMID:21267068
- Sorcs1 (sortilin-related VPS10 domain containing receptor 1): (TS23, RNA in situ) PMID:21267068; (TS22, RNA in situ) PMID:11201086; 1 more
- Sorl1: (TS26, RNA in situ) PMID:9510025
- Sort1: (TS19, RNA in situ) PMID:10064893; (TS24, RNA in situ) PMID:10064893; 2 more
- Sos1: (TS23, RNA in situ) PMID:21267068
- Sostdc1 (sclerostin domain containing 1): (TS21, RNA in situ) PMID:14623234; (TS23, RNA in situ) PMID:21267068
- Sox10: (TS21, immunohistochemistry) PMID:21068328; (TS21, immunohistochemistry) PMID:34093128; 45 more
- Sox11: (TS22, RNA in situ) PMID:14681479; (TS22, RNA in situ) PMID:18403418; 11 more
- Sox12: (TS26, RNA in situ) PMID:18403418; (TS22, RNA in situ) PMID:18403418; 2 more
- Sox2: (TS22, RNA in situ) PMID:14681479; (TS18, immunohistochemistry) PMID:21549328; 3 more
- Sox21: (TS27, RNA in situ) PMID:15618518
- Sox4: (TS23, RNA in situ) PMID:21267068; (TS21, RNA in situ) PMID:15618518; 7 more
- Sox5: (TS22, RNA in situ) PMID:14681479
- Sox8: (TS17, RNA in situ) PMID:10684944; (TS19, knock-in reporter) PMID:11564878; 2 more
- Sox9: (TS27, RNA in situ) PMID:15618518
- Sp1: (TS26, immunohistochemistry) PMID:14576192
- Sp3: (TS21, RNA in situ) PMID:15618518
- Sp4: (TS26, immunohistochemistry) PMID:14576192; (TS22, RNA in situ) PMID:8660867; 1 more
- Sp5: (TS18, RNA in situ) PMID:11071760
- Sp7: (TS27, RNA in situ) PMID:15618518
- Spaar: (TS23, RNA in situ) PMID:21267068
- Spag9: (TS23, RNA in situ) PMID:21267068
- Spart: (TS23, RNA in situ) PMID:21267068
- Spast: (TS22, RNA in situ) PMID:14681479
- Spatc1l: (TS22, RNA in situ) PMID:12466854
- Speg (SPEG complex locus): (TS23, RNA in situ) PMID:25826454
- Spink4: (TS23, RNA in situ) PMID:21267068
- Spire1: (TS22, RNA in situ) PMID:20723621; (TS22, RNA in situ) PMID:15053972
- Spire2: (TS19, RNA in situ) PMID:20723621; (TS22, RNA in situ) PMID:20723621; 3 more
- Spns2: (TS23, RNA in situ) PMID:21267068
- Spock1 (sparc/osteonectin, cwcv and kazal-like domains proteoglycan 1): (TS26, RNA in situ) PMID:10640720; (TS22, RNA in situ) PMID:10640720; 6 more
- Spr (sepiapterin reductase): (TS22, RNA in situ) PMID:14681479
- Spred2: (TS19, knock-in reporter) PMID:20882678; (TS21, knock-in reporter) PMID:20882678; 1 more
- Spred3: (TS23, RNA in situ) PMID:21267068
- Sprr1a: (TS22, RNA in situ) PMID:14681479
- Spry2: (TS20, RNA in situ) PMID:11960706
- Spry4 (sprouty RTK signaling antagonist 4): (TS23, RNA in situ) PMID:21267068; (TS21, knock-in reporter) PMID:29964027
- Sptan1: (TS23, RNA in situ) PMID:21267068
- Sptlc2: (TS22, RNA in situ) PMID:14681479
- Sqstm1: (TS21, RNA in situ) PMID:15618518
- Src (src proto-oncogene, non-receptor tyrosine kinase): (TS21, immunohistochemistry)
- Srebf1: (TS23, RNA in situ) PMID:21267068; (TS22, RNA in situ) PMID:14681479
- Srebf2: (TS19, RNA in situ) PMID:20059953
- Srgap1: (TS23, RNA in situ) PMID:11672528
- Srgap2: (TS20, RNA in situ) PMID:19137586; (TS23, RNA in situ) PMID:11672528; 2 more
- Srgap3: (TS22, RNA in situ) PMID:14681479; (TS20, RNA in situ) PMID:18343202; 3 more
- Srp14: (TS23, RNA in situ) PMID:21267068
- Srpk1: (TS22, RNA in situ) PMID:14681479
- Ssc5d: (TS23, RNA in situ) PMID:21267068
- Ssh2: (TS22, RNA in situ) PMID:14531860
- Ssh3: (TS22, RNA in situ) PMID:14531860
- Sst: (TS21, immunohistochemistry) PMID:15253936; (TS22, RNA in situ) PMID:14681479; 1 more
- St18: (TS21, RNA in situ) PMID:24214099; (TS17, RNA in situ) PMID:20059953; 2 more
- St3gal1: (TS22, RNA in situ) PMID:14681479
- St6gal1: (TS22, RNA in situ) PMID:14681479
- St6galnac4: (TS22, RNA in situ) PMID:14681479
- St6galnac5: (TS22, RNA in situ) PMID:14681479; (TS23, RNA in situ) PMID:21267068
- St8sia1: (TS23, RNA in situ) PMID:21267068; (TS22, RNA in situ) PMID:14681479
- St8sia2: (TS18, RNA in situ) PMID:9499389
- St8sia4: (TS23, RNA in situ) PMID:21267068; (TS20, RNA in situ) PMID:19243017; 1 more
- Stam: (TS17, immunohistochemistry) PMID:27161150; (TS20, immunohistochemistry) PMID:27161150; 1 more
- Stam2: (TS24, RNA in situ) PMID:22143071; (TS26, knock-in reporter) PMID:22143071; 4 more
- Stambpl1: (TS23, RNA in situ) PMID:21267068
- Stat1: (TS27, RNA in situ) PMID:15618518; (TS28, northern) PMID:10867663; 1 more
- Stat3: (TS27, RNA in situ) PMID:15618518; (TS21, RNA in situ) PMID:15618518; 4 more
- Stau2: (TS23, RNA in situ) PMID:21267068
- Stc1: (TS19, immunohistochemistry) PMID:11691643
- Steap3 (STEAP family member 3): (TS23, RNA in situ) PMID:21267068
- Stip1: (TS24, immunohistochemistry) PMID:19760599; (TS20, western) PMID:19760599; 7 more
- Stk10: (TS23, RNA in situ) PMID:21267068
- Stk11: (TS21, western) PMID:32414840; (TS25, RNA in situ) PMID:10381580
- Stk16: (TS21, RNA in situ) PMID:9817935; (TS26, RNA in situ) PMID:9817935
- Stk25 (serine/threonine kinase 25 (yeast)): (TS23, RNA in situ) PMID:21267068; (TS22, RNA in situ) PMID:14681479
- Stmn1: (TS23, RNA in situ) PMID:21267068
- Stmn2 (stathmin-like 2): (TS28, RNA in situ) PMID:25369838; (TS23, RNA in situ) PMID:21267068; 6 more
- Stmn3: (TS22, RNA in situ) PMID:14681479; (TS23, RNA in situ) PMID:21267068
- Stmn4: (TS22, RNA in situ) PMID:14681479
- Stom: (TS25, immunohistochemistry) PMID:10383825; (TS25, RNA in situ) PMID:10383825; 4 more
- Stra6: (TS19, RNA in situ) PMID:9203140; (TS17, RNA in situ) PMID:8792610; 3 more
- Stra8: (TS23, RNA in situ) PMID:21267068
- Strap: (TS19, RNA in situ) PMID:20059953; (TS23, RNA in situ) PMID:21267068
- Strbp: (TS23, RNA in situ) PMID:21267068
- Strip1: (TS23, RNA in situ) PMID:21267068
- Sts: (TS24, RNA in situ) PMID:9348204
- Stx12: (TS23, RNA in situ) PMID:21267068
- Stx16: (TS23, RNA in situ) PMID:21267068
- Stx2: (TS23, RNA in situ) PMID:21267068
- Stx7: (TS23, RNA in situ) PMID:21267068
- Sucla2: (TS23, RNA in situ) PMID:21267068; (TS22, RNA in situ) PMID:17626619; 1 more
- Suclg1: (TS22, RNA in situ) PMID:17626619; (TS22, RNA in situ) PMID:14681479
- Suclg2: (TS22, RNA in situ) PMID:14681479; (TS22, RNA in situ) PMID:17626619
- Sufu: (TS17, RNA in situ) PMID:11557033
- Sulf2 (sulfatase 2): (TS21, knock-in reporter) PMID:17116694; (TS17, RNA in situ) PMID:17116694; 2 more
- Sult2b1 (sulfotransferase family, cytosolic, 2B, member 1): (TS22, RNA in situ) PMID:14681479
- Sumo3: (TS17, RNA in situ) PMID:12466854
- Suox (sulfite oxidase): (TS22, RNA in situ) PMID:14681479
- Supt5: (TS27, RNA in situ) PMID:15618518; (TS23, RNA in situ) PMID:21267068
- Susd2: (TS23, RNA in situ) PMID:21267068
- Sv2a: (TS22, RNA in situ) PMID:14681479
- Sv2b: (TS22, RNA in situ) PMID:14681479; (TS23, RNA in situ) PMID:21267068
- Sv2c (synaptic vesicle glycoprotein 2c): (TS22, RNA in situ) PMID:14681479
- Svop (SV2 related protein): (TS23, RNA in situ) PMID:21267068; (TS22, RNA in situ) PMID:14681479
- Sybu: (TS23, RNA in situ) PMID:21267068
- Syn1 (synapsin I): (TS23, RNA in situ) PMID:21267068
- Syna: (TS23, RNA in situ) PMID:21267068
- Syncrip: (TS22, RNA in situ) PMID:14681479
- Syne1: (TS22, RNA in situ) PMID:14681479
- Syne4: (TS23, RNA in situ) PMID:21267068
- Syngr1: (TS25, RNA in situ) PMID:9760194
- Syngr3: (TS23, RNA in situ) PMID:21267068
- Synj1: (TS22, RNA in situ) PMID:14681479; (TS22, RNA in situ) PMID:12466854; 1 more
- Synm: (TS25, immunohistochemistry) PMID:16817202; (TS21, immunohistochemistry) PMID:16817202; 3 more
- Synpo: (TS21, RT-PCR) PMID:16139508; (TS21, RNA in situ) PMID:16139508; 1 more
- Synpr: (TS23, RNA in situ) PMID:21267068
- Syt1: (TS22, RNA in situ) PMID:14681479; (TS23, RNA in situ) PMID:21267068
